Organism: Homo sapiens
Source: DSigDB
Evidence: text mining of abstracts

Genes named with it (1):
- DHFR (dihydrofolate reductase): PMID 24843184, 20544548, 19895504, 19895504, 21486210, 21625425

Compound: Cycloguanil
